Organism: Homo sapiens
Source: Orphanet rare diseases and associated genes

Associated genes (1):
- DLD (dihydrolipoamide dehydrogenase): disease-causing germline mutation(s) (loss of function), PMID:24777537

Disease: Pyruvate dehydrogenase E3 deficiency
Pyruvate dehydrogenase E3 deficiency is a very rare subtype of pyruvate dehydrogenase deficiency (PDHD) characterized by either early-onset lactic acidosis and delayed development, later-onset neurological dysfunction or liver disease.
Identifier: ORPHA:2394
Parent terms: is a Lipoic acid biosynthesis defect; is a Pyruvate dehydrogenase deficiency; is a Neurometabolic disease
